Organism: Mus musculus
Source: Gene Ontology annotations
Aspect: biological process
Further genes annotated only to more specific terms: 472
Evidence codes: IBA biological aspect of ancestor; IDA direct assay; IEA electronic annotation; IGI genetic interaction; IMP mutant phenotype; ISO sequence orthology; ISS sequence or structural similarity; NAS non-traceable author statement

Genes annotated directly (60):
- Ubb (ubiquitin B): acts upstream of or within, ISO PMID:17571083
- Cntnap1 (contactin associated protein-like 1): involved in, IMP PMID:16551741; IMP PMID:19816196; IMP PMID:25378149; IBA; 2 more
- Nlgn1 (neuroligin 1): involved in, NAS PMID:29504935
- Gabrb3 (GABRB3, gamma-aminobutyric acid type A receptor subunit beta 3): acts upstream of or within, IMP PMID:26627235
- Epb41l3 (erythrocyte membrane protein band 4.1 like 3): involved in, IMP PMID:21966409
- Brsk2 (BR serine/threonine kinase 2): acts upstream of or within, IGI with Wee1 (occurs in neuron; occurs in hippocampus) PMID:20026642; IGI with Brsk1 (occurs in neuron; occurs in hippocampus) PMID:20026642
- Brsk1 (BR serine/threonine kinase 1): acts upstream of or within, IGI with Wee1 (occurs in neuron; occurs in hippocampus) PMID:20026642; IGI with Brsk2 (occurs in neuron; occurs in hippocampus) PMID:20026642
- Wnt5a (WNT family member 5A): involved in, IDA (occurs in dopaminergic neuron; occurs in midbrain) PMID:21483795
- Ankrd27 (ankyrin repeat domain 27): involved in, IMP PMID:19745841; IBA
- Atp9a (ATPase, class II, type 9A): involved in, IMP PMID:36604604
- Ngf (nerve growth factor): acts upstream of or within, ISO PMID:17724343 | involved in, IBA
- Gpm6a (glycoprotein m6a): involved in, IDA PMID:18776950
- Nyap2 (neuronal tyrosine-phophorylated phosphoinositide 3-kinase adaptor 2): involved in, IDA PMID:21946561; IEA; IBA
- Trio (triple functional domain (PTPRF interacting)): involved in, ISS; IEA; ISO
- Wee1 (WEE 1 homolog 1 (S. pombe)): acts upstream of or within, IGI with Brsk2 (occurs in neuron; occurs in hippocampus) PMID:20026642; IGI with Brsk1 (occurs in neuron; occurs in hippocampus) PMID:20026642; IMP (occurs in CNS neuron (sensu Vertebrata); occurs in hippocampus) PMID:20026642
- Atp7a (ATPase, copper transporting, alpha polypeptide): acts upstream of or within, IMP PMID:8174230
- Plxna4 (plexin A4): acts upstream of or within, IMP (occurs in neuron) PMID:15814794
- Nek3 (NIMA (never in mitosis gene a)-related expressed kinase 3): involved in, IMP PMID:19509051
- Pacsin1 (protein kinase C and casein kinase substrate in neurons 1): involved in, ISS; IBA; ISO
- Slit1 (slit guidance ligand 1): acts upstream of or within, IGI with Slit2 PMID:11804571
- Prickle1 (prickle planar cell polarity protein 1): involved in, IMP PMID:23420014
- Igsf3 (immunoglobulin superfamily, member 3): acts upstream of or within, IMP PMID:27328461
- Nbl1 (NBL1, DAN family BMP antagonist): acts upstream of or within, IDA PMID:16325379
- Ugt8a (UDP galactosyltransferase 8A): involved in, IMP PMID:16551741
- Kirrel3 (kirre like nephrin family adhesion molecule 3): acts upstream of or within, IMP PMID:23637329
- Gas7 (growth arrest specific 7): acts upstream of or within, IMP (occurs in Purkinje cell; occurs in cerebellum) PMID:9736752 | involved in, IBA
- Nrxn1 (neurexin I): involved in, NAS PMID:29504935
- Dab2ip (disabled 2 interacting protein): involved in, IMP PMID:23056358
- Nefl (neurofilament, light polypeptide): acts upstream of or within, IMP (occurs in neuron; occurs in spinal cord) PMID:10884316
- Bmp7 (bone morphogenetic protein 7): acts upstream of or within, IMP PMID:16325379; ISO PMID:16325379 | involved in, IEA
- Atxn2 (ataxin 2): acts upstream of or within, IMP (occurs in Purkinje cell) PMID:10973246
- Als2 (alsin Rho guanine nucleotide exchange factor): involved in, ISS; IEA; ISO
- Srgap2 (SLIT-ROBO Rho GTPase activating protein 2): involved in, IMP PMID:19737524
- Plxnb1 (plexin B1): involved in, IMP PMID:19788569
- Zfp335 (zinc finger protein 335): acts upstream of or within, IMP PMID:23178126 | involved in, IMP PMID:23178126
- Sgk1 (serum/glucocorticoid regulated kinase 1): involved in, IBA; ISO
- Cntnap2 (contactin associated protein-like 2): involved in, IMP PMID:25378149
- Slit2 (slit guidance ligand 2): acts upstream of or within, IGI with Slit1 PMID:11804571; IMP PMID:11804571
- Map1s (microtubule-associated protein 1S): involved in, IEA; ISS PMID:15528209
- Mnx1 (motor neuron and pancreas homeobox 1): acts upstream of or within, IMP PMID:10482234
- Rac1 (Rac family small GTPase 1): involved in, IGI with Wnt5a (occurs in dopaminergic neuron; occurs in midbrain) PMID:21483795
- Lrrk2 (leucine-rich repeat kinase 2): involved in, ISS; IEA; ISO
- Cttn (cortactin): involved in, ISS; IBA; ISO; IEA
- Myo16 (myosin XVI): involved in, IDA PMID:21946561; IBA
- Dnm2 (dynamin 2): involved in, ISS; ISO
- Zswim6 (zinc finger SWIM-type containing 6): acts upstream of or within, IMP PMID:22028030
- Nyap1 (neuronal tyrosine-phosphorylated phosphoinositide 3-kinase adaptor 1): involved in, IDA PMID:21946561; IEA; IBA
- Ccdc39 (coiled-coil domain containing 39): acts upstream of or within, IMP PMID:34992132
- Vps54 (VPS54 GARP complex subunit): involved in, IMP PMID:20558160
- Lrp2 (low density lipoprotein receptor-related protein 2): involved in, IEA
- Tunar (Tcl1 upstream neural differentiation associated RNA): involved in, IMP PMID:35036403
- Negr1 (neuronal growth regulator 1): acts upstream of or within, IMP (occurs in hippocampus) PMID:30932003
- Slc9a6 (solute carrier family 9 (sodium/hydrogen exchanger), member 6): acts upstream of or within, ISO PMID:24035762
- Dbnl (drebrin-like): involved in, IMP PMID:18829961; IBA
- Slitrk6 (SLIT and NTRK-like family, member 6): acts upstream of or within, IMP (occurs in cochlear ganglion) PMID:19936227
- Klk8 (kallikrein related-peptidase 8): involved in, IDA PMID:11880192
- Dicer1 (dicer 1, ribonuclease type III): involved in, IMP PMID:20463238
- Dtnbp1 (dystrobrevin binding protein 1): involved in, IDA PMID:16980328
- Kif20b (kinesin family member 20B): involved in, IMP PMID:23864681
- Shtn1 (shootin 1): involved in, IMP PMID:23864681; IBA

Genes annotated directly: involved in, ISO (13):
- Ilk (integrin linked kinase)
- Thbs4 (thrombospondin 4)
- Lifr (LIF receptor alpha)
- Clu (clusterin)
- Cdk5 (cyclin dependent kinase 5)
- Kdr (kinase insert domain protein receptor)
- Baiap2 (brain-specific angiogenesis inhibitor 1-associated protein 2)
- Kdm1a (lysine (K)-specific demethylase 1A)
- Gja1 (gap junction protein, alpha 1)
- Egfr (epidermal growth factor receptor)
- Dynlt1b (dynein light chain Tctex-type 1B)
- Wnt7b (WNT family member 7B)
- Pak1 (p21 (RAC1) activated kinase 1)

Genes annotated directly: involved in, IBA (9):
- Nckap1l (NCK associated protein 1 like)
- Dbn1 (drebrin 1)
- Ppp1r12b (protein phosphatase 1, regulatory subunit 12B)
- Nckap1 (NCK-associated protein 1)
- Ntf5 (neurotrophin 5)
- Ppp1r12a (protein phosphatase 1, regulatory subunit 12A)
- Ppp1r12c (protein phosphatase 1, regulatory subunit 12C)
- Bdnf (brain derived neurotrophic factor)
- Ntf3 (neurotrophin 3)

Genes annotated directly: involved in, ISO; IEA (4):
- Dmd (dystrophin, muscular dystrophy)
- Itga1 (integrin alpha 1)
- Adora2a (adenosine A2a receptor)
- Map2k1 (mitogen-activated protein kinase kinase 1)

Complexes and other annotated entities (2):
- NLGN1(+SSA+SSB) - NRXN1-beta(-SS4) complex: involved in, NAS PMID:29504935
- NLGN1(-SSA-SSB) - NRXN1-beta(-SS4) complex: involved in, NAS PMID:29504935

GO term: neuron projection morphogenesis
The process in which the anatomical structures of a neuron projection are generated and organized. A neuron projection is any process extending from a neural cell, such as axons or dendrites.
Identifier: GO:0048812
Parent terms: is a plasma membrane bounded cell projection morphogenesis; part of neuron projection development
Child terms with annotated genes: axonogenesis (399); dendrite morphogenesis (90); dendritic spine morphogenesis (22); neuron projection guidance (257); neuron projection arborization (27); neuron projection extension (90)
